RP11-789C1.1 (long independently transcribed non-coding RNA 1612)
Homo sapiens, LncTarD

Positively regulated targets (1):
- CDH1 (cadherin 1): Gastric cancer, ceRNA(miR-5003), epithelial to mesenchymal transition(-); PMID 29991048
